# cytoplasmic side of endoplasmic reticulum membrane (GO:0098554)

Organism: Mus musculus
Source: miEAA, GO Annotations indirect mature

microRNAs (26):
mmu-miR-129-1-3p mmu-miR-129-2-3p mmu-miR-149-5p mmu-miR-150-5p mmu-miR-155-5p mmu-miR-186-5p mmu-miR-1896 mmu-miR-1950 mmu-miR-1971 mmu-miR-1981-5p mmu-miR-298-5p mmu-miR-3064-5p mmu-miR-3083-5p mmu-miR-3085-3p mmu-miR-3087-3p mmu-miR-3094-5p mmu-miR-3110-5p mmu-miR-340-5p mmu-miR-3470b mmu-miR-3473b mmu-miR-5101 mmu-miR-5125 mmu-miR-5127 mmu-miR-669b-5p mmu-miR-709
mmu-miR-9-5p
